Structure: septal nucleus
Species: Mus musculus
Database: Alliance of Genome Resources curated wild-type expression
Identifier: EMAPA:35763
Parent terms: part of telencephalon septum
Child terms with annotated genes: bed nucleus of stria terminalis (67); lateral septal nucleus (27); medial septal nucleus (14); nucleus of diagonal band (22); septofimbrial nucleus (5); septohippocampal nucleus (5); triangular septal nucleus (1)
Aspect: anatomical structure

Genes expressed here (13):
- Camk2n1 (calcium/calmodulin-dependent protein kinase II inhibitor 1): (TS28, RNA in situ) PMID:20693275
- Cited1 (Cbp/p300-interacting transactivator with Glu/Asp-rich carboxy-terminal domain 1): (TS27, RNA in situ) PMID:17047318; (TS28, RNA in situ) PMID:17047318
- Epha5 (Eph receptor A5): (TS28, RNA in situ) PMID:9221918
- Lsamp (limbic system-associated membrane protein): (TS28, RNA in situ) PMID:9221918
- Nrgn (neurogranin): (TS28, RNA in situ) PMID:20693275
- Pnck (pregnancy upregulated non-ubiquitously expressed CaM kinase): (TS28, RNA in situ) PMID:17056143
- Reln (reelin): (TS28, RNA in situ) PMID:9182958
- Scg5 (secretogranin V): (TS28, RNA in situ) PMID:7824189
- Six3 (sine oculis-related homeobox 3): (TS27, RNA in situ) PMID:15973738
- Slc29a4 (solute carrier family 29 (nucleoside transporters), member 4): (TS28, immunohistochemistry) PMID:17408864
- Slc8a1 (solute carrier family 8 (sodium/calcium exchanger), member 1): (TS28, RNA in situ) PMID:21862448
- Socs2 (suppressor of cytokine signaling 2): (TS28, RNA in situ) PMID:10867663
- Timp2 (tissue inhibitor of metalloproteinase 2): (TS28, RNA in situ) PMID:9285822

Further genes annotated to more specific terms (96):
- Gnrh1 (gonadotropin releasing hormone 1)
- Tub (TUB bipartite transcription factor)
- Pappa (pregnancy-associated plasma protein A)
- C1ql3 (C1q-like 3)
- Nrp2 (neuropilin 2)
- Camk2a (calcium/calmodulin-dependent protein kinase II alpha)
- Ube3a (ubiquitin protein ligase E3A)
- Tmeff1 (transmembrane protein with EGF-like and two follistatin-like domains 1)
- Gzmk (granzyme K)
- Phactr2 (phosphatase and actin regulator 2)
- Nefh (neurofilament, heavy polypeptide)
- Dmrtb1 (DMRT-like family B with proline-rich C-terminal, 1)
- Gad1 (glutamate decarboxylase 1)
- Adam11 (a disintegrin and metallopeptidase domain 11)
- Avp (arginine vasopressin)
- Cd24a (CD24a antigen)
- Bsg (basigin)
- Slc17a5 (solute carrier family 17 (anion/sugar transporter), member 5)
- Tafa1 (TAFA chemokine like family member 1)
- Msi2 (musashi RNA-binding protein 2)
- Npy2r (neuropeptide Y receptor Y2)
- Nos1 (nitric oxide synthase 1, neuronal)
- Rfx3 (regulatory factor X, 3 (influences HLA class II expression))
- Rtn4rl1 (reticulon 4 receptor-like 1)
- Clic4 (chloride intracellular channel 4)
- Sst (somatostatin)
- Slc17a7 (solute carrier family 17 (sodium-dependent inorganic phosphate cotransporter), member 7)
- Peg3 (paternally expressed 3)
- Chat (choline O-acetyltransferase)
- Manf (mesencephalic astrocyte-derived neurotrophic factor)
- Npy (neuropeptide Y)
- Prkar2b (protein kinase, cAMP dependent regulatory, type II beta)
- Slc6a1 (solute carrier family 6 (neurotransmitter transporter, GABA), member 1)
- Sorcs1 (sortilin-related VPS10 domain containing receptor 1)
- Barhl2 (BarH like homeobox 2)
- Sfrp2 (secreted frizzled-related protein 2)
- Dmrt2 (doublesex and mab-3 related transcription factor 2)
- Sox5 (SRY (sex determining region Y)-box 5)
- Prmt8 (protein arginine N-methyltransferase 8)
- Rxfp3 (relaxin family peptide receptor 3)
- Lingo1 (leucine rich repeat and Ig domain containing 1)
- C1ql1 (complement component 1, q subcomponent-like 1)
- Gad2 (glutamic acid decarboxylase 2)
- Tac1 (tachykinin 1)
- Ahi1 (Abelson helper integration site 1)
- Hspb8 (heat shock protein family B (small) member 8)
- Inka2 (inka box actin regulator 2)
- Jph4 (junctophilin 4)
- Cygb (cytoglobin)
- Trerf1 (transcriptional regulating factor 1)
- Met (met proto-oncogene, receptor tyrosine kinase)
- Cyp17a1 (cytochrome P450, family 17, subfamily a, polypeptide 1)
- Ar (androgen receptor)
- Esr2 (estrogen receptor 2 (beta))
- Prkar2a (protein kinase, cAMP dependent regulatory, type II alpha)
- Wfs1 (wolframin ER transmembrane glycoprotein)
- Amhr2 (anti-Mullerian hormone type 2 receptor)
- Ptprd (protein tyrosine phosphatase receptor type D)
- Sv2a (synaptic vesicle glycoprotein 2a)
- Calb2 (calbindin 2)
- Crh (corticotropin releasing hormone)
- Rtn4rl2 (reticulon 4 receptor-like 2)
- Lamp5 (lysosomal-associated membrane protein family, member 5)
- Prkaca (protein kinase, cAMP dependent, catalytic, alpha)
- Tcf4 (transcription factor 4)
- Gpr155 (G protein-coupled receptor 155)
- Scgn (secretagogin, EF-hand calcium binding protein)
- Ptchd1 (patched domain containing 1)
- Prkcd (protein kinase C, delta)
- Ebf2 (early B cell factor 2)
- Elmo1 (engulfment and cell motility 1)
- Gpr26 (G protein-coupled receptor 26)
- Gpr151 (G protein-coupled receptor 151)
- Crhr2 (corticotropin releasing hormone receptor 2)
- Chrna2 (cholinergic receptor nicotinic alpha 2 subunit)
- Slc17a6 (solute carrier family 17 (sodium-dependent inorganic phosphate cotransporter), member 6)
- Prnp (prion protein)
- Cbln2 (cerebellin 2 precursor protein)
- Nrip1 (nuclear receptor interacting protein 1)
- Spire1 (spire type actin nucleation factor 1)
- Pgr15l (G protein-coupled receptor 15-like)
- Pcdh17 (protocadherin 17)
- Fam3c (FAM3 metabolism regulating signaling molecule C)
- Prkar1b (protein kinase, cAMP dependent regulatory, type I beta)
- Cyp19a1 (cytochrome P450, family 19, subfamily a, polypeptide 1)
- Prkar1a (protein kinase, cAMP dependent regulatory, type I, alpha)
- Elmo2 (engulfment and cell motility 2)
- Esr1 (estrogen receptor 1 (alpha))
- Jph3 (junctophilin 3)
- Flt3 (FMS-like tyrosine kinase 3)
- Sorcs3 (sortilin-related VPS10 domain containing receptor 3)
- Prkacb (protein kinase, cAMP dependent, catalytic, beta)
- Crim1 (cysteine rich transmembrane BMP regulator 1)
- Rspo4 (R-spondin 4)
- Tbr1 (T-box brain transcription factor 1)
- Oxt (oxytocin)
